cortical granule
Gallus gallus, Gene Ontology annotations

A secretory vesicle that is stored under the cell membrane of an egg. These vesicles fuse with the egg plasma membrane as part of egg activation and are part of the block to polyspermy.

Identifier: GO:0060473
Parent terms: is a secretory granule
Aspect: cellular component
Evidence codes: IEA electronic annotation; ISS sequence or structural similarity

Genes annotated directly (2):
- MYH9 (myosin, heavy chain 9, non-muscle): located in, IEA; ISS
- LOC423176 (astacin like metalloendopeptidase 1): located in, IEA; ISS PMID:22472438

Genes annotated directly: located in, IEA (4):
LOC428867, HEXB, CALR3, CALR
